TG(22:1(13Z)/22:5(7Z,10Z,13Z,16Z,19Z)/22:4(7Z,10Z,13Z,16Z))
Homo sapiens, Harmonizome dataset HMDB Metabolites of Enzymes

Link: http://www.hmdb.ca/metabolites/HMDB51875
Set type: metabolite
Association: protein-metabolite associations by manual literature curation
Measurement: association by literature curation

Genes (34):
- APOA1 (apolipoprotein A1)
- APOA4 (apolipoprotein A4)
- APOA5 (apolipoprotein A5)
- APOB (apolipoprotein B)
- APOC3 (apolipoprotein C3)
- APOE (apolipoprotein E)
- CD36 (CD36 molecule (CD36 blood group))
- CEL (carboxyl ester lipase)
- CES1 (carboxylesterase 1)
- CETP (cholesteryl ester transfer protein)
- CPT1A (carnitine palmitoyltransferase 1A)
- CPT1B (carnitine palmitoyltransferase 1B)
- CPT2 (carnitine palmitoyltransferase 2)
- DGAT1 (diacylglycerol O-acyltransferase 1)
- DGAT2 (diacylglycerol O-acyltransferase 2)
- LIPA (lipase A, lysosomal acid type)
- LIPC (lipase C, hepatic type)
- LIPE (lipase E, hormone sensitive type)
- LIPF (lipase F, gastric type)
- LIPG (lipase G, endothelial type)
- LPL (lipoprotein lipase)
- MGLL (monoglyceride lipase)
- MOGAT1 (monoacylglycerol O-acyltransferase 1)
- MOGAT2 (monoacylglycerol O-acyltransferase 2)
- MOGAT3 (monoacylglycerol O-acyltransferase 3)
- MTTP (microsomal triglyceride transfer protein)
- P4HB (prolyl 4-hydroxylase subunit beta)
- PLB1 (phospholipase B1)
- PNLIP (pancreatic lipase)
- PNLIPRP1 (pancreatic lipase related protein 1)
- PNLIPRP2 (pancreatic lipase related protein 2 (gene/pseudogene))
- PNPLA3 (patatin like domain 3, 1-acylglycerol-3-phosphate O-acyltransferase)
- PNPLA4 (patatin like domain 4, phospholipase and triacylglycerol lipase)
- SLC27A1 (solute carrier family 27 member 1)
